GO term: Mon1-Ccz1 complex
Species: Candida albicans SC5314
Database: Gene Ontology annotations
Description: A protein complex that functions as a guanine nucleotide exchange factor (GEF) and converts Rab-GDP to Rab-GTP. In S. cerevisiae, this complex consists of at least Mon1 and Ccz1, and serves as a GEF for the Rab Ypt7p.
Identifier: GO:0035658
Parent terms: is a guanyl-nucleotide exchange factor complex; part of late endosome
Aspect: cellular component
Evidence codes: IBA biological aspect of ancestor

Genes annotated directly (1):
- CAALFM_CR03960CA (uncharacterized protein): part of, IBA
